Organism: Homo sapiens
Source: Enrichr library ENCODE Histone Modifications 2015
Set type: genes marked by a histone modification in a cell type, from ChIP-seq
Resource: http://genome.ucsc.edu/ENCODE/downloads.html

Genes (1999):
AAAS, AAR2, AASDH, ABCB6, ABCC5, ABCF3, ABHD13, ABI2, ABTB1, ABTB2, ACAD10, ACADL, ACAN, ACAT2, ACCS, ACO1, ACOT4, ACP1, ACP2, ACTR2, ADAM17, ADAM28, ADAMTS3, ADAT2, ADCY4,
ADD1, ADGRG6, ADGRL4, ADH5, ADIPOR2, ADK, ADRA2A, ADRA2B, AFDN-DT, AFG3L1P, AGL, AGO3, AGO4, AHSA2P, AIDA, AIFM1, AIG1, AK9, AKAP11, AKAP13, AKAP7, ALDH1L1, ALKBH4, ALKBH6, ALOX12,
AMBP, AMIGO1, AMZ2, ANAPC1, ANAPC13, ANAPC16, ANAPC2, ANAPC7, ANGPTL2, ANK1, ANKDD1A, ANKMY2, ANKRA2, ANKRD12, ANKRD17, ANKRD28, ANKRD37, ANKRD6, ANKRD65, ANKS3, ANKS6, ANO5, ANXA4, AOX1, AP1AR,
AP3S1, AP5M1, AP5Z1, APBB1, APBB3, APIP, APMAP, APPL1, ARF4, ARFGEF3, ARFIP2, ARFRP1, ARHGAP10, ARHGAP11A, ARHGAP18, ARHGAP20, ARHGAP26, ARHGAP5, ARHGAP6, ARHGEF37, ARID4A, ARID4B, ARL1, ARL2, ARL2-SNX15,
ARL2BP, ARL6, ARMC2, ARMC3, ARMC6, ARMCX4, ARPC3, ASB1, ASB3, ASCC1, ASPH, ASPHD2, ASPSCR1, ASXL1, ATG10, ATG12, ATG2B, ATG4B, ATG9A, ATOX1, ATP11A, ATP23, ATP2B4, ATP5ME, ATP5MK,
ATP6V0C, ATP6V1C1, ATP6V1D, ATP6V1E1, ATP7A, ATP8A1, ATP9B, ATPAF1, B2M, B4GALNT1, B4GALNT4, BACE2, BBS4, BBS9, BCAS2, BCAS3, BCHE, BCKDHA, BCL6, BCL7A, BCL7C, BCS1L, BDKRB2, BDNF-AS, BEND6,
BICD2, BICRA, BLOC1S3, BLOC1S6, BLVRA, BLZF1, BMP2, BMPR2, BOK-AS1, BOLA3, BOLA3-DT, BORCS7, BORCS7-ASMT, BPHL, BRAP, BRCA1, BRD10, BRF2, BROX, BTAF1, BTBD10, BTBD17, BTBD7, BTN2A1, BTN2A3P,
BUB1, C11ORF48, C11orf91, C12orf56, C12orf57, C16orf46, C18ORF21, C1orf210, C1orf220, C1orf35, C1orf52, C1orf54, C1orf74, C1QTNF2, C3orf52, C5orf22, C6orf120, C7orf57, C9orf78, CA2, CACNB4, CAGE1, CALM3, CAMK1, CAMK2D,
CAMK4, CAMKMT, CAMLG, CAPRIN2, CAPS2, CAPZA1, CAPZB, CARINH, CARMIL1, CARS2, CASP9, CAT, CBLL1, CBY1, CCDC102A, CCDC110, CCDC124, CCDC134, CCDC163, CCDC169, CCDC169-SOHLH2, CCDC170, CCDC178, CCDC186, CCDC28A,
CCDC34, CCDC43, CCDC63, CCDC82, CCDC87, CCM2, CCNF, CCNG2, CCNI2, CCNT2, CD2BP2, CD300LG, CD40, CD74, CD83, CD99L2, CD99P1, CDC14A, CDC23, CDC26, CDC37L1, CDC40, CDH23, CDH24, CDH9,
CDIN1, CDIPT, CDK11A, CDK11B, CDK19, CDK5R1, CDK8, CDKN1A, CDKN2AIP, CEBPZ, CECR3, CENATAC, CENPP, CENPQ, CEP162, CEP20, CEP41, CEP44, CEP57L1, CEP76, CEP78, CEP83, CES3, CETN3, CFAP119,
CFAP210, CFAP221, CFAP36, CFAP68, CFAP90, CFAP97, CGGBP1, CHCHD1, CHCHD5, CHCHD6, CHD9, CHERP, CHGB, CHMP1B, CHMP2B, CHST3, CHST6, CIAO1, CILK1, CIMIP2B, CIPC, CKAP4, CKLF, CKLF-CMTM1, CKMT2,
CLCN2, CLDN23, CLDN3, CLIP3, CLMP, CLPSL2, CLPTM1L, CLTB, CMC1, CMTM8, CNOT7, CNOT8, CNTN4, CNTN5, COA6, COL11A1, COL12A1, COL22A1, COL6A5, COL9A3, COMMD3, COMMD3-BMI1, COPB2, COPG1, COPS3,
COPS7B, COQ4, COQ5, COQ8B, COQ9, COX20, COX4I1, CPAMD8, CPED1, CPLANE1, CPSF2, CPSF7, CRACR2A, CRACR2B, CREB1, CREB3, CREG1, CRIP3, CRTC1, CSAD, CSGALNACT2, CST6, CSTF2, CSTF2T, CTDNEP1,
CTF1, CTNNA1, CTNNBIP1, CTNS, CTTNBP2NL, CUL2, CUL9, CUTC, CUZD1, CWC15, CWC25, CXCL3, CYB561D2, CYP39A1, CYP4V2, CZIB, DAB2, DACT2, DAD1, DAGLA, DAP, DAW1, DAZAP2, DBX2, DCAF6,
DCLRE1C, DCTD, DCTN5, DCTN6, DDIT4L, DDX12P, DDX23, DDX39A, DDX41, DDX5, DDX50, DDX51, DDX6, DENND4A, DEPDC5, DERL3, DESI1, DGCR6L, DGKE, DHCR7, DHDDS, DHDH, DHRS4L1, DHX29, DHX35,
DHX38, DHX57, DIAPH3, DIDO1, DIMT1, DIS3L2, DISP3, DLG5, DLGAP1-AS1, DNAAF11, DNAH10, DNAH12, DNAH6, DNAI4, DNAJC10, DNAJC13, DNAJC17, DNAJC18, DNAJC28, DNAJC3, DNAJC5, DNAL1, DNASE1L1, DNTTIP2, DOCK4,
DOCK7, DOLPP1, DPH3, DPH5, DPM1, DPY19L1, DPY19L4, DRAM2, DRAP1, DSCAM, DTWD1, DTX3, DTYMK, DUSP1, DUSP14, DUSP5, DXO, DYNC2I2, DYNLT1, DYNLT5, E2F7, ECD, ECI1, EEF1AKMT2, EEF1D,
EEF1DP3, EFCAB10, EFCAB13, EFCAB7, EFHB, EFHD2, EFS, EGFR, EHD1, EHMT1, EID3, EIF3B, EIF3J, EIF3K, EIF4ENIF1, ELK1, ELMOD3, ELP4, ELP5, EMC8, EME1, ENDOV, ENPP1, ENTR1, ENY2,
EOGT, EOLA1, EP300, EPHA4, EPHA5, EPHX4, EPSTI1, ERAL1, ERC1, ERCC1, ERCC6, ERG28, ERLEC1, ERP29, ERP44, ERVK13-1, ESRRA, ESYT2, ETNPPL, EXO1, EXOC5, FAHD2A, FAM110A, FAM114A2, FAM120B,
FAM149B1, FAM161B, FAM171B, FAM185A, FAM199X, FAM201A, FAM216A, FAM229B, FAM43A, FAM47E-STBD1, FAM86HP, FAM91A1, FANCD2, FAR1, FARP1, FASN, FBXL14, FBXL18, FBXO10, FBXO11, FBXO16, FBXO3, FBXO30, FBXO33, FBXO39,
FBXO4, FBXO40, FBXW2, FCSK, FER1L5, FGD3, FGF14-IT1, FGF19, FHIP1A, FIG4, FKBP10, FKBP7, FKBP9, FKRP, FLRT3, FLT3, FLVCR1, FN3K, FNBP4, FNIP2, FOXB2, FOXG1, FOXI3, FRMD6-AS1, FSAF1,
FUT9, FYRD1, GAB1, GAB2, GABPB1, GABRQ, GAL3ST3, GALNT10, GALNT12, GALNT16, GALNT5, GAPDH, GARIN5A, GAS2, GATC, GATD3, GCHFR, GCN1, GDPD2, GDPD5, GET3, GFM2, GGA1, GGT1, GID4,
GIN1, GIPC1, GLA, GLG1, GLIPR2, GLMN, GLOD4, GLTP, GMCL1, GMDS, GNA12, GNA14, GNAS-AS1, GNB2, GNRHR2, GNS, GOLGA3, GOLGA5, GOLIM4, GOLM2, GOLT1B, GOT1, GPALPP1, GPAM, GPATCH4,
GPR137, GPR139, GPR142, GPR173, GPR19, GPR27, GPR37, GPR37L1, GPR39, GPR50, GPR75, GPR75-ASB3, GPRASP2, GPX1, GREB1L, GRHPR, GRIN2A, GRPEL2, GSEC, GSK3B, GSS, GSTCD, GSTM4, GSTO2, GSTT1,
GSTZ1, GTF2B, GTF3C1, GTPBP10, GTPBP4, GTSE1, GUCY2EP, GYS1, H2BC11, H2BC8, H4C3, HACD1, HACL1, HAPLN3, HARS1, HARS2, HBP1, HCFC2, HEATR5B, HELQ, HERPUD2, HEXA-AS1, HIBCH, HIGD2B, HIPK1,
HMCN1, HMGN2, HMGXB3, HMMR, HNRNPH2, HOMER1, HOOK3, HORMAD2, HPGD, HPS4, HPS5, HS1BP3, HS3ST3B1, HSDL2, HSF1, HSP90B1, HSPA1L, HSPA4, HSPA4L, HSPA8, HTR1B, HTR3A, HYDIN, IAH1, IBTK,
IDH3B, IDO2, IFITM1, IFNLR1, IFT172, IFT22, IFT56, IFT70B, IFT88, IGF2BP3, IGHMBP2, IKBKE, IL17D, IL17RA, IL17RE, IL6ST, ILK, IMMP1L, ING2, ING3, INKA2, INO80, INPPL1, INTS12, INTS13,
INTS3, INTS4, IP6K1, IPO13, IQCC, IRAK3, IRF1, ISM2, ISOC1, ITGB1, ITGB1BP1, ITGB3BP, ITGB8, ITM2A, ITPRIP, ITSN1, IVD, IWS1, IZUMO1, JPH1, JUNB, KAT2A, KAT7, KATNAL2, KAZN,
KBTBD2, KBTBD4, KCND1, KCNJ11, KCNJ2-AS1, KCNJ8, KCNK10, KCNK12, KCNS1, KCTD13, KCTD2, KCTD5, KHDC4, KHDRBS2, KIAA0319, KIAA0753, KIAA1586, KIAA1958, KIF9, KLC4, KLF16, KLF7, KLF8, KLHDC1, KLHDC10,
KLHDC8B, KLHL18, KLHL5, KLLN, KMT2C, KMT5C, KPTN, KRABD3, KRAS, KRT7, KSR2, KXD1, L3MBTL1, L3MBTL4, LAGE3, LAMC1, LBX2, LCMT1, LDHC, LDHD, LEF1, LENG9, LEPR, LETM2, LGALS8-AS1,
LGALSL, LGI2, LHFPL4, LHFPL7, LIG4, LIMA1, LIMS1, LIN7C, LINC00115, LINC00471, LINC00526, LINC00954, LINC02872, LLPH, LMBRD2, LOC100127983, LOC100128640, LOC100129620, LOC100130451, LOC100130581, LOC100130880, LOC100132273, LOC100132774, LOC100133612, LOC100133957,
LOC100133991, LOC100134368, LOC100134713, LOC100144602, LOC100287015, LOC100287177, LOC100287944, LOC100288842, LOC100288974, LOC100289561, LOC100294362, LOC100505648, LOC100505666, LOC100505681, LOC100505738, LOC100505894, LOC100506012, LOC100506178, LOC100506714, LOC100506994, LOC100507032, LOC100507053, LOC100507266, LOC100507564, LOC100507589,
LOC100616668, LOC100630923, LOC144486, LOC145216, LOC148189, LOC152217, LOC158572, LOC253039, LOC254128, LOC255512, LOC257396, LOC283299, LOC283481, LOC283856, LOC284385, LOC284798, LOC285074, LOC338651, LOC339290, LOC374443, LOC375190, LOC386758, LOC388906, LOC392232, LOC400084,
LOC400891, LOC400940, LOC401074, LOC401980, LOC439994, LOC440173, LOC440288, LOC440600, LOC441009, LOC595101, LOC645513, LOC646762, LOC646851, LOC729852, LOC730102, LOC96610, LPAR2, LPCAT3, LPP, LRBA, LRIF1, LRP2, LRRC14, LRRC28, LRRC32,
LRRC34, LRRC40, LRRC61, LRRC8B, LRRTM3, LSM1, LSM14B, LSM3, LTN1, LY75, LY75-CD302, LYRM4, LYRM7, LYSMD2, LYSMD3, LYVE1, LZTS3, MACO1, MAD2L1BP, MADD, MAFG, MAGED1, MALT1, MAN1C1, MAN2B2,
MAN2C1, MANEAL, MAP1LC3B2, MAP2K6, MAP2K7, MAP3K13, MAP3K14, MAP3K3, MAP3K6, MAP4K3, MAP7D1, MAPK12, MAPK8IP3, MARCKS, MARF1, MAST2, MAU2, MBD5, MBD6, MBOAT1, MBP, MBTPS1, MC1R, MCIDAS, MCM8,
MCOLN1, MCOLN3, MCPH1, MCRIP1, MCTS1, MDFIC, MDM4, MEA1, MEAF6, MED16, MED25, MED8, MEF2D, MEIS2, MESP2, MET, METTL25B, METTL4, MFAP3, MFAP5, MFSD1, MFSD6, MGAT2, MICU3, MIER1,
MIF4GD, MIMS1, MINDY4, MIPOL1, MIR142, MIR155HG, MIR3184, MIR31HG, MIR3613, MIR3652, MIR3939, MIR423, MIR425, MIR4323, MIR4454, MIR4523, MIR4683, MIR4767, MIR4785, MIR4787, MIR4792, MIR574, MIRLET7I, MIXL1, MKNK1,
MLF1, MMACHC, MMP25, MMRN1, MMUT, MN1, MNS1, MOB2, MON1B, MOXD1, MPDU1, MPHOSPH6, MPI, MPZL3, MRM3, MRNIP, MRPL1, MRPL15, MRPL21, MRPL24, MRPL27, MRPL32, MRPL33, MRPL46, MRPL55,
MRPL58, MRPS11, MRPS12, MRPS14, MRPS23, MRPS27, MSC, MSH3, MT1E, MT1F, MT1IP, MTA2, MTARC2, MTF1, MTFR1, MTFR2, MTG2, MTHFD2L, MTHFSD, MTIF2, MTMR10, MTMR2, MTMR4, MTMR7, MTREX,
MTRF1L, MTRR, MXD3, MYCNOS, MYL6B, MYLK, MYNN, MYO3A, MYO5B, MYO6, MZT1, MZT2A, MZT2B, N4BP2, NAA16, NAA38, NAA60, NAALAD2, NACAD, NANP, NAPRT, NAT10, NAT14, NAT9, NAXE,
NBEAL2, NBPF3, NBR1, NCBP2, NCDN, NCK1, NDC80, NDOR1, NDRG1, NDUFA13, NDUFA6, NDUFAF1, NDUFAF4, NDUFB3, NDUFB5, NDUFB9, NDUFS3, NDUFV3, NEAT1, NECAB1, NECAP1, NEDD4, NEK1, NEK2, NEO1,
NEURL1B, NFASC, NFATC2, NFIA, NFKBIZ, NFS1, NFYA, NGLY1, NGRN, NHLRC1, NHLRC2, NIPA1, NIPAL1, NIPSNAP3B, NKAIN3, NMB, NME7, NMT1, NOC4L, NOD1, NOL7, NOL8, NOP10, NOP16, NOSIP,
NPL, NPM3, NPPC, NPY1R, NPY5R, NR2F6, NRDC, NSD2, NSL1, NSMCE2, NT5C3A, NT5E, NTNG1, NUCB2, NUDT16L1, NUDT16L2P, NUDT18, NUDT2, NUDT22, NUDT6, NUDT9, NUFIP1, NUP210, NUP214, NUP50,
NUSAP1, NUTF2, NVL, OAS3, OAT, OCRL, ODC1, OGFOD3, OIP5, OLFML2B, OPHN1, OPRM1, OPTN, ORC2, ORC3, ORC6, ORMDL3, OSBP2, OSMR, OSTM1, OTUD4, OTUD6B, OVOL2, OXLD1, OXSM,
OXSR1, PABIR2, PACRG, PAF1, PAK6-AS1, PALB2, PALM2AKAP2, PALS1, PAM, PAPOLA, PARD3B, PARD6B, PARK7, PARP14, PARP16, PAXBP1-AS1, PBX3, PC, PCBP1, PCDH18, PCDHA13, PCDHAC1, PCDHB1, PCDHB14, PCDHB15,
PCDHB3, PCDHGB7, PCGF1, PCIF1, PCNAP1, PCNT, PCOLCE, PCOTH, PCYT1A, PDAP1, PDE3A, PDK1, PDK3, PDK4, PEMT, PER3, PES1, PEX11A, PEX11B, PEX12, PEX13, PEX39, PFDN1, PFKM, PGAM5,
PGLS, PGM2L1, PHAF1, PHAX, PHB1, PHF21A, PHKA1, PHOSPHO2, PHOSPHO2-KLHL23, PIAS2, PIGF, PIGS, PIGU, PIGV, PIK3AP1, PIKFYVE, PILRB, PIR, PITHD1, PLAAT1, PLAAT5, PLAGL2, PLBD1, PLCH2, PLCL2,
PLCXD2, PLEK2, PLEKHM3, PLIN2, PLK2, PLK3, PLOD1, PLPP7, PLPPR4, PLS1, PLXNA3, PMEL, PMM2, PMPCA, PMS1, PMS2, PNOC, POC1B, POC1B-GALNT4, POFUT1, POFUT2, POLA1, POLD4, POLDIP2, POLE,
POLE4, POLG2, POLQ, POLR1C, POLR1D, POLR1H, POLR2J, POLR2K, POLR3C, POLR3D, POLR3F, POLR3K, POM121C, POM121L2, POMK, POMP, POMT2, POP4, PPCS, PPDPF, PPFIBP1, PPOX, PPP1CC, PPP1R13B, PPP1R21,
PPP1R3G, PPP1R42, PPP2R3B, PPP2R3C, PPP2R5B, PPP3CC, PPP4R3B, PPWD1, PRCC, PRDM10-DT, PRDM15, PRDX5, PREPL, PRH1-PRR4, PRIM2, PRKAA1, PRKACB, PRKAR2A, PRKRIP1, PRM3, PRMT2, PRMT2IP, PRMT5, PRMT7, PRMT9,
PRNP, PROK2, PROM1, PRORSD1P, PRPF31, PRPF4, PRPF8, PRRG4, PRSS23, PRTFDC1, PRTG, PRXL2A, PSKH2, PSMA2, PSMA5, PSMC4, PSMD3, PSMD5, PSME3, PSRC1, PTCD2, PTCD3, PTEN, PTENP1, PTER,
PTPDC1, PTPN5, PTPRM, PURA, PWP1, PYCR1, PYGO2, QARS, QPCTL, QRSL1, QSOX1, RAB11FIP2, RAB11FIP5, RAB19, RAB1B, RAB22A, RAB25, RAB27A, RAB30, RAB33B, RAB43, RAB4B, RAB4B-EGLN2, RAB9B, RABGEF1,
RAD1, RAD17, RAD51, RAD9A, RAET1K, RALYL, RANBP9, RANGRF, RAPGEF3, RAPGEF6, RARS2, RASL11B, RASL12, RB1, RBBP7, RBIS, RBM34, RBM38, RBM4, RBM42, RBP1, RCAN3AS, RCBTB1, RCE1, RCHY1,
RCOR3, RDH13, RECQL, RELA, RELL1, REM2, RETREG3, RETSAT, RFK, RFPL2, RFTN2, RFXANK, RGS22, RGS5, RGS6, RGS7, RGS7BP, RHCG, RHOH, RHOV, RIC1, RIC3, RIDA, RILPL2, RIMS3,
RING1, RIOK1, RIOK2, RIPOR3, RITA1, RMDN3, RMND5A, RNF135, RNF139, RNF20, RNF214, RNF25, RNF32, RNF32-DT, RNF6, RNFT1, RNGTT, RNLS, RNU5D-1, RNU5E-1, ROMO1, ROPN1L, RPA1, RPAP2, RPL7L1,
RPP25, RPP40, RPPH1, RPS13, RPS21, RPS25, RPS6KA2, RPS6KA4, RPS6KB1, RPS6KB2, RPUSD4, RRN3, RRP36, RRP7BP, RTN4R, RTTN, RUBCNL, RWDD3, RWDD4, RYBP, RYR3, S1PR1, S1PR3, SACK1B, SAFB,
SAFB2, SAMD14, SAMTOR, SANBR, SAP30BP, SARM1, SARNP, SASH1, SAXO6, SAYSD1, SBF2, SBK2, SCARA3, SCARF1, SCFD1, SCMH1, SCN5A, SCNM1, SCNN1B, SCO1, SCRIB, SCYL3, SDE2, SDF2, SDF2L1,
SDHC, SEC16A, SEC23A, SEC24D, SEC31A, SEC31B, SEC61A1, SECISBP2, SELENOI, SEMA3A, SEMA3C, SENP1, SENP2, SEPTIN10, SEPTIN3, SERP2, SERPINB9P1, SERPING1, SERTAD2, SETD4, SF3B2, SFT2D1, SFT2D2, SFXN2, SFXN4,
SGCB, SGK1, SGMS2, SGO1, SHARPIN, SHISA3, SHPRH, SHROOM2, SIGMAR1, SIRAL1, SIT1, SIX5, SKA3, SKAP2, SKIL, SLAIN2, SLC10A7, SLC12A2, SLC12A5, SLC15A4, SLC16A12, SLC16A13, SLC16A5, SLC18B1, SLC19A2,
SLC20A1, SLC22A20P, SLC22A5, SLC25A12, SLC25A14, SLC25A18, SLC25A32, SLC25A38, SLC25A46, SLC26A2, SLC26A6, SLC27A6, SLC35A1, SLC35A2, SLC35A3, SLC35E4, SLC35G2, SLC39A1, SLC39A6, SLC3A2, SLC43A2, SLC44A1, SLC46A3, SLC4A4, SLC50A1,
SLC5A6, SLC66A1, SLC6A9, SLC7A2, SLC7A3, SLC7A5P2, SLC7A6OS, SLC7A7, SLC8A3, SLC9A7, SLC9B1, SLFN5, SLU7, SMAGP, SMARCA1, SMARCC2, SMC3, SMC5, SMCHD1, SMDT1, SMG7-AS1, SMG9, SMIM11, SMIM15, SMIM20,
SMIM26, SMIM43, SMURF1, SMYD4, SNAI1, SNAPC1, SND1, SNORA36C, SNORA71A, SNORD46, SNORD50B, SNORD55, SNORD75, SNRK, SNRNP200, SNRNP40, SNX14, SNX24, SNX32, SOCS7, SOD2, SORD, SP2, SPA17, SPATA24,
SPATA32, SPATA33, SPCS1, SPG21, SPG7, SPNS1, SPOCK3, SPRED2, SPRING1, SPRYD7, SPSB3, SPSB4, SPTSSA, SQSTM1, SRCAP, SREK1IP1, SRM, SRP72, SRRD, SRRM1, SRRT, SRSF11, SRXN1, SS18, SSNA1,
SSPN, ST3GAL4, ST7L, ST8SIA1, STAG3L4, STAM, STARD5, STAT2, STEAP2, STEAP4, STK25, STK32B, STK36, STOM, STRBP, STRIP2, STRN, STX12, STX18, STX4, STYK1, SUCLA2, SUGP2, SUGT1P3, SULT1C2,
SUPT3H, SUPT4H1, SUPT5H, SUPT6H, SUZ12, SUZ12P1, SVEP1, SWSAP1, SYF2, SYNDIG1, SYNGR1, SYNJ1, SYNJ2, SYT13, SYT2, SZT2, TACC3, TADA2A, TADA3, TAF13, TAF1A, TAF2, TAF3, TAF4, TAF6L,
TAF7, TAPBPL, TAPT1, TAPT1-AS1, TATDN1, TATDN3, TBC1D19, TBC1D22A, TBCB, TBPL2, TCF25, TCN2, TDG, TDP2, TECPR1, TEDC1, TEDC2, TEFM, TEKTIP1, TEP1, TEX2, TEX9, TFAM, TFB1M, TFB2M,
TFCP2L1, TGFB2, TGFBR2, TGFBRAP1, TGS1, THADA, THAP2, THAP6, THAP7-AS1, THAP8, THBS4, THOC5, THOC7, THRB, THYN1, TIGAR, TIGD4, TIGD7, TIMM10B, TIMM22, TIMM9, TIMMDC1, TINF2, TJP3, TLE1,
TLK2, TLL1, TLNRD1, TM6SF1, TM7SF3, TMCO1, TMED4, TMEM117, TMEM120A, TMEM126A, TMEM128, TMEM129, TMEM130, TMEM135, TMEM138, TMEM144, TMEM147, TMEM150A, TMEM167A, TMEM171, TMEM179B, TMEM192, TMEM203, TMEM219, TMEM230,
TMEM253, TMEM267, TMEM268, TMEM272, TMEM39A, TMEM41A, TMEM44, TMEM59L, TMEM67, TMEM80, TMEM87A, TMOD2, TMPPE, TMPRSS12, TMTC4, TMUB2, TNFAIP3, TNFRSF10A, TNIK, TNRC18, TNRC6A, TOLLIP, TOMM6, TOP1MT, TOX4,
TP53INP1, TPGS1, TPR, TPRA1, TPRN, TRABD2A, TRAF5, TRAPPC13, TRAPPC6B, TRAPPC8, TRIAP1, TRIM21, TRIM24, TRIM32, TRIM44, TRIM45, TRIM59, TRIM6, TRIM9, TRIP4, TRMT6, TRMT61A, TRPC4, TRPT1, TSEN15,
TSGA10, TSPAN12, TSPAN2, TSPEAR-AS1, TTC14, TTC23L, TTC27, TTC28-AS1, TTI2, TTLL11, TTLL3, TTLL5, TTPA, TUBA1C, TUBA8, TUBB4A, TUBB4B, TUBG1, TULP3, TWSG1, TXLNB, TXNDC17, TYW5, U2AF1L4, UBE2G2,
UBE2Z, UBR4, UBXN11, UBXN2A, UCP1, UCP2, UGDH, ULK1, UNC50, UQCR10, UQCRC1, UQCRC2, URM1, USE1, USF3, USP15, USP20, USP21, USP31, USP32, USP42, USP53, UXS1, VAMP1, VAMP2,
VCF2, VEZT, VIRMA, VPS26C, VPS37A, VPS37C, VPS4B, VPS51, VPS54, VRK3, VTA1, VTI1A, VWA3B, VWA8, VWC2, WASH2P, WASHC5, WBP11, WBP2, WDFY3, WDPCP, WDR3, WDR31, WDR33, WDR4,
WDR45, WDR49, WDR5, WDR55, WDR7, WDR75, WDR77, WDR89, WDR91, WFIKKN1, WIPF3, WTIP, XPC, XRCC4, XXYLT1, YAE1, YBEY, YBX2, YES1, YJU2, YPEL3, YTHDF1, YTHDF3, ZAR1, ZBTB26,
ZBTB4, ZBTB40, ZBTB45, ZBTB48, ZCCHC14, ZCCHC18, ZDHHC21, ZDHHC24, ZDHHC6, ZFAT, ZFC3H1, ZFP28, ZFP69, ZFR, ZFYVE21, ZFYVE9, ZMAT1, ZMYM5, ZNF10, ZNF133, ZNF135, ZNF142, ZNF174, ZNF175, ZNF182,
ZNF234, ZNF252P-AS1, ZNF260, ZNF263, ZNF284, ZNF286B, ZNF300, ZNF302, ZNF322, ZNF333, ZNF354C, ZNF365, ZNF397, ZNF398, ZNF425, ZNF426, ZNF438, ZNF445, ZNF446, ZNF45, ZNF451, ZNF461, ZNF470, ZNF500, ZNF501,
ZNF536, ZNF565, ZNF566, ZNF57, ZNF573, ZNF575, ZNF576, ZNF577, ZNF605, ZNF614, ZNF615, ZNF620, ZNF621, ZNF622, ZNF655, ZNF669, ZNF677, ZNF684, ZNF706, ZNF710, ZNF721, ZNF74, ZNF75A, ZNF75D, ZNF76,
ZNF764, ZNF775, ZNF777, ZNF778, ZNF782, ZNF783, ZNF784, ZNF791, ZNF793, ZNF799, ZNF823, ZNF875, ZNG1C, ZNG1E, ZNHIT1, ZNRF3, ZPR1, ZRSR2, ZSCAN2, ZSCAN22, ZSCAN25, ZSWIM2, ZSWIM6, ZXDB

Set: H3K9ac H1-hESC hg19
